Organism: Homo sapiens
Source: GenCC gene-disease validity submissions

Genes (1):
- RYR1 (ryanodine receptor 1): definitive (autosomal dominant, Ambry Genetics); definitive (autosomal dominant, ClinGen) PMID:1774074 PMID:7849712; strong (autosomal dominant, Genomics England PanelApp); strong (autosomal dominant, Labcorp Genetics (formerly Invitae)) PMID:10590402 PMID:15731587; 1 more

Disease: malignant hyperthermia, susceptibility to, 1
Identifier: MONDO:0007783
